# xbai

Organism: Homo sapiens
Source: Harmonizome dataset GeneRIF Biological Term Annotations
Set type: biological term
Association: gene-biological term associations from literature-supported statements describing functions of genes
Measurement: association by literature curation

Genes (10):
- APOA1 (apolipoprotein A1)
- APOA4 (apolipoprotein A4)
- APOB (apolipoprotein B)
- APOC3 (apolipoprotein C3)
- CYP1A1 (cytochrome P450 family 1 subfamily A member 1)
- ESR1 (estrogen receptor 1)
- ESR2 (estrogen receptor 2)
- GIPC1 (GIPC PDZ domain containing family member 1)
- SLC2A1 (solute carrier family 2 member 1)
- VDR (vitamin D receptor)
